# herpangina

Organism: Homo sapiens
Source: Harmonizome dataset DISEASES Text-mining Gene-Disease Association Evidence Scores
Set type: disease
Association: gene-disease associations from automated text-mining of biomedical literature
Measurement: association by text-mining

A viral infectious disease that results_in infection located_in mouth, has_material_basis_in Human coxsackievirus A16, has_material_basis_in Human enterovirus 71, has_material_basis_in group B coxsackievirus, or has_material_basis_in echoviruses, which are transmitted_by ingestion of food contaminated with feces, transmitted_by contact with pharyngeal secretions, or transmitted_by droplet spread of oronasal secretions. The infection has_symptom fever, has_symptom sore throat, and has_symptom lesions in the back area of the mouth, particularly the soft palate or tonsillar pillars. (Human Disease Ontology, DOID_10883)

Genes (16):
CA4, CA10, ESPN, C4A, CA9, CA6, MCRIP2, SCARB2, TNFRSF18, SELPLG, MLN, ANXA2, CNR1, TNFRSF1A, CRP, TNNI3
